# AP2A1

Organism: Homo sapiens
Source: Enrichr library BioPlex 2017
Set type: proteins that physically interact with the named protein or belong to its complex
Resource: http://bioplex.hms.harvard.edu/

Genes (26):
- ZBTB46 (zinc finger and BTB domain containing 46)
- OCRL (OCRL inositol polyphosphate-5-phosphatase)
- AAGAB (alpha and gamma adaptin binding protein)
- AP2M1 (adaptor related protein complex 2 subunit mu 1)
- REPS1 (RALBP1 associated Eps domain containing 1)
- GPBP1L1 (GC-rich promoter binding protein 1 like 1)
- LSR (lipolysis stimulated lipoprotein receptor)
- SOST (sclerostin)
- SHC1 (SHC adaptor protein 1)
- SLC25A41 (solute carrier family 25 member 41)
- SNX9 (sorting nexin 9)
- FCHO1 (FCH and mu domain containing endocytic adaptor 1)
- GJB7 (gap junction protein beta 7)
- ARFGAP1 (ARF GTPase activating protein 1)
- INTS4 (integrator complex subunit 4)
- STAMBP (STAM binding protein)
- NKAPD1 (NKAP domain containing 1)
- GPR156 (G protein-coupled receptor 156)
- AP2S1 (adaptor related protein complex 2 subunit sigma 1)
- NECAP2 (NECAP endocytosis associated 2)
- PPP6R2 (protein phosphatase 6 regulatory subunit 2)
- PICALM (phosphatidylinositol binding clathrin assembly protein)
- RALBP1 (ralA binding protein 1)
- CLINT1 (clathrin interactor 1)
- AMPH (amphiphysin)
- RUNDC3A (RUN domain containing 3A)
